Organism: Homo sapiens
Source: Human Protein Atlas

Genes (313):
- AKAP14: (group enriched, 41.4 nTPM)
- MC4R: (group enriched, 2.9 nTPM)
- RARRES1 (retinoic acid receptor responder 1): (tissue enhanced, 173.0 nTPM)
- TMEM212: (tissue enriched, 28.3 nTPM)
- OSR2: (tissue enhanced, 151.8 nTPM)
- LDLRAD1 (low density lipoprotein receptor class A domain containing 1): (tissue enriched, 109.3 nTPM)
- CROCC2: (group enriched, 5.1 nTPM)
- DYNLRB2: (group enriched, 57.1 nTPM)
- ANKRD45: (tissue enhanced, 11.9 nTPM)
- CFAP47 (cilia and flagella associated protein 47): (tissue enhanced, 4.4 nTPM)
- KIF19: (group enriched, 11.3 nTPM)
- CFAP157: (tissue enhanced, 48.1 nTPM)
- DYNLT4: (group enriched, 6.5 nTPM)
- ESR1: (tissue enhanced, 61.1 nTPM)
- CFAP300 (cilia and flagella associated protein 300): (tissue enhanced, 27.4 nTPM)
- CCDC187: (tissue enhanced, 7.1 nTPM)
- GATA5: (tissue enhanced, 11.0 nTPM)
- AGBL2: (tissue enhanced, 5.1 nTPM)
- TUBA4B: (group enriched, 37.7 nTPM)
- CFAP43 (cilia and flagella associated protein 43): (group enriched, 46.0 nTPM)
- LYPD1: (group enriched, 50.3 nTPM)
- ALOX15: (tissue enhanced, 12.0 nTPM)
- DNAI2: (group enriched, 28.6 nTPM)
- LRRC74B: (tissue enhanced, 2.5 nTPM)
- CFAP57 (cilia and flagella associated protein 57): (group enriched, 22.0 nTPM)
- C2orf81: (tissue enhanced, 18.1 nTPM)
- HYDIN: (tissue enhanced, 5.0 nTPM)
- OVGP1: (tissue enriched, 1950.7 nTPM)
- ADGRG4: (tissue enhanced, 1.1 nTPM)
- EFCAB10: (group enriched, 27.9 nTPM)
- GAS2L2: (group enriched, 15.0 nTPM)
- WDR54: (tissue enhanced, 66.0 nTPM)
- ALDH1A2: (tissue enhanced, 70.1 nTPM)
- DRC9: (tissue enhanced, 49.6 nTPM)
- CIBAR2: (tissue enhanced, 80.4 nTPM)
- KIAA2012: (tissue enriched, 8.7 nTPM)
- LRRIQ1: (tissue enhanced, 12.9 nTPM)
- DNAH6: (tissue enhanced, 5.1 nTPM)
- ANKUB1: (tissue enhanced, 5.6 nTPM)
- CDC20B: (tissue enhanced, 1.9 nTPM)
- DNAI4: (tissue enhanced, 26.1 nTPM)
- TCF23: (group enriched, 30.0 nTPM)
- ERICH3: (tissue enhanced, 16.3 nTPM)
- WT1: (tissue enhanced, 49.2 nTPM)
- MAPK15: (tissue enhanced, 36.1 nTPM)
- SPATS1: (group enriched, 7.2 nTPM)
- PGR: (group enriched, 32.3 nTPM)
- KCNRG: (tissue enriched, 33.6 nTPM)
- CRISP3: (group enriched, 1133.0 nTPM)
- SP9: (tissue enhanced, 1.7 nTPM)
- LGR5: (tissue enhanced, 15.9 nTPM)
- DNAH12: (group enriched, 9.7 nTPM)
- STMND1: (tissue enhanced, 16.7 nTPM)
- SOX3: (tissue enhanced, 8.7 nTPM)
- CFAP221: (tissue enhanced, 27.8 nTPM)
- ZMYND10: (group enriched, 113.1 nTPM)
- EFHC1: (tissue enhanced, 32.5 nTPM)
- CFAP206: (group enriched, 21.0 nTPM)
- EFHB: (tissue enhanced, 16.0 nTPM)
- HOXA5: (tissue enhanced, 55.4 nTPM)
- LRRC18: (group enriched, 6.2 nTPM)
- CCDC89: (tissue enhanced, 7.3 nTPM)
- RSPH14: (tissue enhanced, 11.6 nTPM)
- FAM216B: (tissue enriched, 73.0 nTPM)
- CFAP263: (tissue enhanced, 29.4 nTPM)
- CATIP: (tissue enhanced, 18.9 nTPM)
- CNGA4: (group enriched, 16.2 nTPM)
- UMODL1: (tissue enhanced, 1.0 nTPM)
- NUP62CL: (tissue enhanced, 16.2 nTPM)
- ENSG00000289723: (group enriched, 7.6 nTPM)
- RSPH4A: (group enriched, 35.0 nTPM)
- CFAP299: (group enriched, 18.6 nTPM)
- VTCN1: (tissue enhanced, 30.5 nTPM)
- STOML3: (tissue enriched, 32.8 nTPM)
- DRC1: (group enriched, 36.9 nTPM)
- CIMIP2C: (tissue enhanced, 7.1 nTPM)
- DNAAF8: (group enriched, 21.2 nTPM)
- NHLRC4: (tissue enhanced, 11.0 nTPM)
- EFCAB12: (tissue enhanced, 18.5 nTPM)
- TMEM231: (group enriched, 69.1 nTPM)
- ANKFN1: (tissue enhanced, 4.7 nTPM)
- LRRC71: (group enriched, 11.6 nTPM)
- RIBC2: (group enriched, 9.2 nTPM)
- DRC3: (tissue enhanced, 57.6 nTPM)
- NXNL2: (tissue enhanced, 14.1 nTPM)
- MS4A8: (tissue enhanced, 122.0 nTPM)
- FYB2: (tissue enhanced, 12.9 nTPM)
- DTHD1: (tissue enhanced, 12.9 nTPM)
- DRC5: (group enriched, 13.6 nTPM)
- ECT2L: (tissue enriched, 8.1 nTPM)
- DEUP1: (group enriched, 4.5 nTPM)
- LONRF2: (tissue enhanced, 40.8 nTPM)
- CFAP141: (group enriched, 28.7 nTPM)
- KIF6: (tissue enhanced, 3.6 nTPM)
- CFAP74: (tissue enhanced, 6.5 nTPM)
- CFAP58: (tissue enhanced, 7.9 nTPM)
- ERBB4: (tissue enhanced, 10.6 nTPM)
- ENO4: (tissue enhanced, 4.7 nTPM)
- SPINK8: (group enriched, 6.7 nTPM)
- RSPH1: (tissue enhanced, 151.8 nTPM)
- DCAF12L1: (tissue enhanced, 2.4 nTPM)
- CCDC17: (tissue enriched, 33.9 nTPM)
- C1QTNF8: (tissue enhanced, 1.7 nTPM)
- LAMA4: (tissue enhanced, 163.3 nTPM)
- DRC12: (tissue enhanced, 22.8 nTPM)
- C1orf141: (tissue enhanced, 8.7 nTPM)
- TMEM232: (group enriched, 13.5 nTPM)
- PIERCE1: (tissue enhanced, 91.4 nTPM)
- DNAAF6: (group enriched, 10.2 nTPM)
- SLC23A1: (group enriched, 50.9 nTPM)
- EFCAB6: (group enriched, 7.2 nTPM)
- DRC10: (group enriched, 20.7 nTPM)
- FAM81B: (group enriched, 45.4 nTPM)
- IL5RA: (tissue enhanced, 10.1 nTPM)
- PRR29: (tissue enhanced, 54.8 nTPM)
- ZNF474: (group enriched, 16.2 nTPM)
- RIIAD1: (tissue enhanced, 23.4 nTPM)
- DNAAF1: (tissue enhanced, 21.4 nTPM)
- ZBBX (zinc finger B-box domain containing): (group enriched, 21.8 nTPM)
- SIAH3: (tissue enhanced, 2.9 nTPM)
- PACRG: (tissue enhanced, 28.6 nTPM)
- PRRT3: (group enriched, 7.1 nTPM)
- TEKT1: (group enriched, 47.4 nTPM)
- PRRT1B: (tissue enhanced, 7.0 nTPM)
- SPATA18: (tissue enhanced, 64.3 nTPM)
- SYT10: (tissue enhanced, 2.1 nTPM)
- NME5: (tissue enhanced, 35.0 nTPM)
- C6orf118: (group enriched, 15.4 nTPM)
- DPPA3: (tissue enhanced, 1.0 nTPM)
- ODAD1 (outer dynein arm docking complex subunit 1): (group enriched, 24.0 nTPM)
- SRD5A2: (group enriched, 19.2 nTPM)
- RSPH10B2: (tissue enhanced, 9.5 nTPM)
- GMNC: (tissue enhanced, 7.6 nTPM)
- CFAP95: (tissue enhanced, 34.6 nTPM)
- ENKUR: (tissue enhanced, 41.0 nTPM)
- WDR49 (WD repeat domain 49): (tissue enhanced, 8.5 nTPM)
- RABL2A: (tissue enhanced, 20.1 nTPM)
- VWA3A (von Willebrand factor A domain containing 3A): (tissue enhanced, 30.8 nTPM)
- ZCCHC12: (group enriched, 257.5 nTPM)
- CFAP144 (cilia and flagella associated protein 144): (group enriched, 109.8 nTPM)
- DCDC1: (tissue enhanced, 2.7 nTPM)
- ZMYND12 (zinc finger MYND-type containing 12): (tissue enhanced, 16.1 nTPM)
- SCGB1D4: (group enriched, 78.6 nTPM)
- CFAP96: (group enriched, 11.0 nTPM)
- ADCYAP1R1: (group enriched, 28.5 nTPM)
- C22orf15: (tissue enriched, 17.2 nTPM)
- APOBEC4 (apolipoprotein B mRNA editing enzyme catalytic polypeptide like 4): (group enriched, 10.9 nTPM)
- RSPH10B: (tissue enhanced, 7.9 nTPM)
- DNAI7: (tissue enhanced, 13.2 nTPM)
- CES4A: (tissue enhanced, 16.9 nTPM)
- CDHR3: (group enriched, 102.3 nTPM)
- LRRC23: (tissue enhanced, 95.7 nTPM)
- C11orf97: (group enriched, 18.0 nTPM)
- DAW1: (group enriched, 30.8 nTPM)
- DNALI1: (tissue enhanced, 51.2 nTPM)
- TMPRSS3: (tissue enhanced, 22.3 nTPM)
- SNTN: (tissue enriched, 162.9 nTPM)
- AGR3: (tissue enhanced, 211.4 nTPM)
- SPAG6: (group enriched, 46.1 nTPM)
- ANKRD66: (tissue enriched, 38.3 nTPM)
- SPA17: (tissue enhanced, 23.1 nTPM)
- MEGF11: (group enriched, 6.1 nTPM)
- SLITRK5: (tissue enhanced, 9.6 nTPM)
- DNAI3: (group enriched, 13.6 nTPM)
- DRC2: (tissue enhanced, 25.0 nTPM)
- DLEC1 (DLEC1 cilia and flagella associated protein): (tissue enhanced, 17.9 nTPM)
- NEK5 (NIMA related kinase 5): (tissue enhanced, 8.1 nTPM)
- PPP1R36: (tissue enhanced, 11.8 nTPM)
- CFAP161: (group enriched, 14.9 nTPM)
- C21orf58 (chromosome 21 open reading frame 58): (tissue enhanced, 24.9 nTPM)
- WDR77: (tissue enhanced, 98.8 nTPM)
- NME9: (tissue enhanced, 16.5 nTPM)
- TTC29: (group enriched, 18.8 nTPM)
- TSNAXIP1: (tissue enhanced, 8.1 nTPM)
- CIMIP5: (group enriched, 7.0 nTPM)
- CFAP91: (tissue enhanced, 13.3 nTPM)
- PTPRT: (tissue enhanced, 10.2 nTPM)
- NXF3: (tissue enhanced, 24.1 nTPM)
- AK7: (tissue enhanced, 22.8 nTPM)
- CCDC33: (group enriched, 17.9 nTPM)
- CFAP251: (tissue enhanced, 20.9 nTPM)
- BEST4: (group enriched, 7.5 nTPM)
- CCDC198: (tissue enhanced, 25.8 nTPM)
- KLHL32 (kelch like family member 32): (group enriched, 6.0 nTPM)
- HOXC4: (tissue enhanced, 21.9 nTPM)
- SPEF1: (group enriched, 9.3 nTPM)
- DYNLT5: (tissue enhanced, 8.4 nTPM)
- CDHR4: (tissue enriched, 55.8 nTPM)
- CIMIP1: (tissue enriched, 427.9 nTPM)
- WDR93: (tissue enhanced, 8.4 nTPM)
- C11orf16: (tissue enhanced, 12.1 nTPM)
- CD164L2 (CD164 molecule like 2): (tissue enhanced, 28.3 nTPM)
- ENSG00000286022: (tissue enhanced, 3.2 nTPM)
- CLXN: (group enriched, 86.1 nTPM)
- CFAP45: (group enriched, 42.1 nTPM)
- TTC16: (group enriched, 6.5 nTPM)
- CCDC13: (tissue enhanced, 2.7 nTPM)
- CAPS: (tissue enhanced, 314.9 nTPM)
- SPACA9: (group enriched, 36.8 nTPM)
- ADGB: (tissue enhanced, 7.1 nTPM)
- C7orf78: (tissue enriched, 4.1 nTPM)
- DNAAF3: (group enriched, 38.3 nTPM)
- HOXC5: (tissue enhanced, 5.5 nTPM)
- DRC7: (group enriched, 19.8 nTPM)
- MORN3: (tissue enhanced, 3.7 nTPM)
- CFAP276: (group enriched, 100.1 nTPM)
- ANKDD1B: (tissue enhanced, 4.1 nTPM)
- CFAP97D2: (tissue enhanced, 18.4 nTPM)
- HOXC6: (tissue enhanced, 31.0 nTPM)
- TP73: (tissue enhanced, 6.3 nTPM)
- CFAP52: (tissue enhanced, 54.4 nTPM)
- EFHC2: (tissue enhanced, 13.8 nTPM)
- RIBC1: (tissue enhanced, 25.8 nTPM)
- MORN5: (tissue enhanced, 104.3 nTPM)
- MEIG1: (group enriched, 3.4 nTPM)
- CIMAP3: (group enriched, 163.8 nTPM)
- FOXJ1: (tissue enhanced, 50.0 nTPM)
- FOXL2: (tissue enhanced, 13.0 nTPM)
- FBXO15: (tissue enhanced, 3.8 nTPM)
- TIPE3: (tissue enhanced, 53.7 nTPM)
- DNAH9: (tissue enhanced, 33.1 nTPM)
- IQCH: (tissue enhanced, 6.4 nTPM)
- CFAP90: (group enriched, 71.2 nTPM)
- PPIL6: (tissue enhanced, 33.5 nTPM)
- C7orf57: (tissue enhanced, 13.1 nTPM)
- TTLL10: (group enriched, 10.1 nTPM)
- TMEM190: (group enriched, 129.9 nTPM)
- ODAD2: (tissue enhanced, 21.8 nTPM)
- MAP3K19: (tissue enhanced, 17.0 nTPM)
- LPAR3: (tissue enhanced, 34.2 nTPM)
- CFAP126: (tissue enhanced, 142.6 nTPM)
- LMNTD1: (group enriched, 16.0 nTPM)
- KCNMB2: (tissue enhanced, 13.1 nTPM)
- TEKT2: (group enriched, 59.0 nTPM)
- GSTA3: (group enriched, 61.4 nTPM)
- TOGARAM2: (tissue enhanced, 19.0 nTPM)
- VWA3B: (group enriched, 20.9 nTPM)
- RSPO1: (tissue enhanced, 20.8 nTPM)
- CCDC60: (tissue enhanced, 17.2 nTPM)
- DNAH5: (tissue enhanced, 3.3 nTPM)
- C10orf95: (tissue enhanced, 9.1 nTPM)
- HOXA6: (tissue enhanced, 11.2 nTPM)
- MROH9: (tissue enhanced, 2.4 nTPM)
- C8orf34: (tissue enhanced, 8.6 nTPM)
- GJB7 (gap junction protein beta 7): (group enriched, 6.6 nTPM)
- DNAH10: (tissue enhanced, 3.2 nTPM)
- PNOC: (group enriched, 17.1 nTPM)
- LRTOMT: (group enriched, 4.8 nTPM)
- CFAP107: (group enriched, 25.1 nTPM)
- DNAJB13: (group enriched, 50.1 nTPM)
- LRRC51: (tissue enhanced, 63.4 nTPM)
- AK8: (tissue enhanced, 24.3 nTPM)
- DCDC2B: (tissue enriched, 26.0 nTPM)
- CERKL: (tissue enhanced, 7.7 nTPM)
- CETN2: (tissue enhanced, 229.2 nTPM)
- DNAH3: (group enriched, 5.1 nTPM)
- MNS1: (tissue enhanced, 20.0 nTPM)
- ARMC3: (group enriched, 41.9 nTPM)
- CFAP77 (cilia and flagella associated protein 77): (group enriched, 27.9 nTPM)
- SPAG8: (group enriched, 13.4 nTPM)
- ENSG00000275163: (group enriched, 5.2 nTPM)
- SLITRK3: (tissue enhanced, 13.0 nTPM)
- DACH2: (tissue enhanced, 3.6 nTPM)
- CABCOCO1: (tissue enhanced, 25.1 nTPM)
- FBXO21: (tissue enhanced, 108.4 nTPM)
- GRIN3B: (tissue enhanced, 2.6 nTPM)
- MDH1B (malate dehydrogenase 1B): (tissue enhanced, 21.2 nTPM)
- TPPP3: (tissue enhanced, 807.5 nTPM)
- HOATZ (HOATZ cilia and flagella associated protein): (group enriched, 80.8 nTPM)
- MUC16: (group enriched, 5.5 nTPM)
- CFAP53: (group enriched, 26.8 nTPM)
- CCDC40: (tissue enhanced, 14.0 nTPM)
- C10orf67: (tissue enhanced, 4.6 nTPM)
- LRRC46 (leucine rich repeat containing 46): (tissue enhanced, 73.8 nTPM)
- DNAI1: (group enriched, 31.9 nTPM)
- FHAD1: (tissue enhanced, 14.6 nTPM)
- CFAP61: (tissue enhanced, 11.4 nTPM)
- PLEKHG7: (tissue enhanced, 2.5 nTPM)
- C1orf87: (tissue enriched, 28.2 nTPM)
- OBP2A: (tissue enriched, 23.4 nTPM)
- PRSS33: (tissue enriched, 4.6 nTPM)
- ODAD4: (group enriched, 16.0 nTPM)
- SLC27A6: (tissue enhanced, 20.0 nTPM)
- CCDC81: (tissue enhanced, 25.8 nTPM)
- RSPH9: (tissue enhanced, 7.8 nTPM)
- CCDC78 (coiled-coil domain containing 78): (tissue enhanced, 28.2 nTPM)
- ERLN: (tissue enhanced, 22.7 nTPM)
- ADRB3: (tissue enhanced, 5.3 nTPM)
- SERTM1: (tissue enhanced, 39.8 nTPM)
- ARMH1: (tissue enhanced, 7.7 nTPM)
- CCDC180: (group enriched, 6.0 nTPM)
- KCNE1: (group enriched, 14.4 nTPM)
- CCDC146: (tissue enhanced, 32.0 nTPM)
- FANK1: (tissue enhanced, 32.9 nTPM)
- CAPSL: (group enriched, 104.2 nTPM)
- DYDC2: (group enriched, 91.5 nTPM)
- SAXO2: (group enriched, 48.1 nTPM)
- LRRC43: (tissue enhanced, 17.9 nTPM)
- MSLN: (tissue enhanced, 261.5 nTPM)
- CCDC170: (tissue enhanced, 31.4 nTPM)
- CFAP73 (cilia and flagella associated protein 73): (tissue enhanced, 33.5 nTPM)
- RAB36: (tissue enhanced, 25.7 nTPM)
- SPMIP6: (group enriched, 102.1 nTPM)
- LRGUK: (tissue enhanced, 3.8 nTPM)
- CFAP65: (tissue enhanced, 24.2 nTPM)
- DNAH2: (group enriched, 12.3 nTPM)
- WDR38: (group enriched, 73.1 nTPM)
- CFAP100: (tissue enhanced, 25.5 nTPM)
- PPP1R42: (group enriched, 5.1 nTPM)
- DNAAF19: (group enriched, 23.1 nTPM)
- LRRC10B: (tissue enhanced, 27.0 nTPM)
- UBXN10: (tissue enhanced, 46.8 nTPM)
- RLN2: (tissue enhanced, 4.8 nTPM)

Gene class: Elevated expression in fallopian tube (tissue)
